# abolished ATP-dependent protein-DNA complex displacement activity

Organism: Schizosaccharomyces pombe
Source: PomBase single-locus phenotype annotations

A molecular function phenotype in which an ATP-dependent protein-DNA complex displacement activity is absent.

Genes whose perturbation gives this phenotype (1):
- pfh1 (DNA repair and recombination protein): pfh1-L430P (amino_acid_mutation, Not assayed or wild type, gel electrophoresis) PMID:30053106; pfh1-delta21 (partial_amino_acid_deletion, Not assayed or wild type, gel electrophoresis) PMID:30053106; pfh1-L430A (amino_acid_mutation, Not assayed or wild type, gel electrophoresis) PMID:30053106; 2 more

Identifier: FYPO:0006651
Synonyms: ATP-dependent protein-DNA complex displacement activity abolished
Parent terms: is a abolished catalytic activity; is a abnormal ATP-dependent protein-DNA complex displacement activity
